Curated gene-disease associations, DisGeNET
Organism: Homo sapiens
Each line gives the genes, then the name.

VKORC1 -> VITAMIN K-DEPENDENT CLOTTING FACTORS, COMBINED DEFICIENCY OF, 2
NLRP1 -> VITILIGO-ASSOCIATED MULTIPLE AUTOIMMUNE DISEASE SUSCEPTIBILITY 1 (finding)
PTPN22 -> VITILIGO-ASSOCIATED MULTIPLE AUTOIMMUNE DISEASE SUSCEPTIBILITY 6
VMA21, VPS33B -> Vacuolar myopathy
IFNA1, IL2 -> Vaginal Neoplasms
LTF -> Vaginal Yeast Infections
LRP5 -> Van Buchem disease type 2
FAT4, DCHS1 -> Van Maldergem Wetzburger Verloes syndrome
IRF6, GRHL3 -> Van der Woude syndrome
GRHL3 -> Van der Woude syndrome 2
PPOX, HFE -> Variegate Porphyria
SDHAF1 -> Vascular Dementia, Acute Onset
ELMO2 -> Vascular Malformation, Primary Intraosseous
ACVRL1, AGT, CXCR2 -> Vascular Remodeling
PIK3CA, YES1 -> Vascular anomaly
MGP, CTNNB1 -> Vascular calcification
SERPINA1, CBL, MOCOS -> Vasculitis
C3, PLAU -> Vasculitis, Hemorrhagic
TREX1 -> Vasculopathy, Retinal, With Cerebral Leukodystrophy
FANCB -> Vater Association With Hydrocephalus
FANCB -> Vater Association With Macrocephaly And Ventriculomegaly
EPHB4 -> Vein of Galen aneurysm
TEK -> Venous malformation
THAS -> Ventral Hernia
SCN5A, DPP6 -> Ventricular Fibrillation, Paroxysmal Familial, 1
INS -> Ventricular Outflow Obstruction
INS -> Ventricular Outflow Obstruction, Left
INS -> Ventricular Outflow Obstruction, Right
GRIN2A, TTPA, MFSD2A -> Verbal Fluency Disorders
HOMER1 -> Verbal auditory hallucinations
LTBP3 -> Verloes Bourguignon syndrome
PIBF1 -> Vermis hypoplasia
HRAS, KRAS, NRAS -> Verrucous epidermal nevus
COL3A1 -> Vertebral Artery Dissection
PLAT -> Vertebrogenic Pain Syndrome
RPGRIP1 -> Vertical Nystagmus
HOXD10 -> Vertical Talus
ACADVL -> Very long chain acyl-CoA dehydrogenase deficiency
TNXB, SOX17 -> Vesicoureteral Reflux 1
ROBO2 -> Vesicoureteral Reflux 2
